Organism: Homo sapiens
Source: Enrichr library BioPlanet 2019
Set type: genes taking part in a curated pathway
Resource: https://tripod.nih.gov/bioplanet/

Genes (61):
- PSMB7 (proteasome 20S subunit beta 7)
- MCM2 (minichromosome maintenance complex component 2)
- PSMA2 (proteasome 20S subunit alpha 2)
- PTTG1 (PTTG1 regulator of sister chromatid separation, securin)
- PSME3 (proteasome activator subunit 3)
- PSMB8 (proteasome 20S subunit beta 8)
- PSMA3 (proteasome 20S subunit alpha 3)
- PSMD7 (proteasome 26S subunit, non-ATPase 7)
- MCM3 (minichromosome maintenance complex component 3)
- CDT1 (chromatin licensing and DNA replication factor 1)
- NQO1 (NAD(P)H quinone dehydrogenase 1)
- ORC6 (origin recognition complex subunit 6)
- PSMB2 (proteasome 20S subunit beta 2)
- ORC1 (origin recognition complex subunit 1)
- PSMC1 (proteasome 26S subunit, ATPase 1)
- PSMA5 (proteasome 20S subunit alpha 5)
- MCM5 (minichromosome maintenance complex component 5)
- MCM4 (minichromosome maintenance complex component 4)
- PSMB3 (proteasome 20S subunit beta 3)
- PSMB10 (proteasome 20S subunit beta 10)
- PSMC5 (proteasome 26S subunit, ATPase 5)
- PSMA7 (proteasome 20S subunit alpha 7)
- PSME2 (proteasome activator subunit 2)
- PSMD2 (proteasome 26S subunit ubiquitin receptor, non-ATPase 2)
- PSMF1 (proteasome inhibitor subunit 1)
- ORC5 (origin recognition complex subunit 5)
- ORC3 (origin recognition complex subunit 3)
- PSMD13 (proteasome 26S subunit, non-ATPase 13)
- CDC6 (cell division cycle 6)
- PSMA1 (proteasome 20S subunit alpha 1)
- PSME1 (proteasome activator subunit 1)
- ORC4 (origin recognition complex subunit 4)
- PSMD11 (proteasome 26S subunit, non-ATPase 11)
- PSMD14 (proteasome 26S subunit, non-ATPase 14)
- GMNN (geminin DNA replication inhibitor)
- PSMD8 (proteasome 26S subunit, non-ATPase 8)
- PSMD10 (proteasome 26S subunit, non-ATPase 10)
- MCM7 (minichromosome maintenance complex component 7)
- PSMC2 (proteasome 26S subunit, ATPase 2)
- PSMA6 (proteasome 20S subunit alpha 6)
- ODC1 (ornithine decarboxylase 1)
- PSMD1 (proteasome 26S subunit, non-ATPase 1)
- PSMA4 (proteasome 20S subunit alpha 4)
- PSMC6 (proteasome 26S subunit, ATPase 6)
- PSMD9 (proteasome 26S subunit, non-ATPase 9)
- PSMB9 (proteasome 20S subunit beta 9)
- PSMB6 (proteasome 20S subunit beta 6)
- PSMD3 (proteasome 26S subunit, non-ATPase 3)
- MCM6 (minichromosome maintenance complex component 6)
- PSMB1 (proteasome 20S subunit beta 1)
- PSMB5 (proteasome 20S subunit beta 5)
- CDC20 (cell division cycle 20)
- PSMC3 (proteasome 26S subunit, ATPase 3)
- PSMD5 (proteasome 26S subunit, non-ATPase 5)
- PSMD12 (proteasome 26S subunit, non-ATPase 12)
- AZIN1 (antizyme inhibitor 1)
- MCM10 (minichromosome maintenance 10 replication initiation factor)
- PSMD4 (proteasome 26S subunit ubiquitin receptor, non-ATPase 4)
- PSMC4 (proteasome 26S subunit, ATPase 4)
- PSMD6 (proteasome 26S subunit, non-ATPase 6)
- PSMB4 (proteasome 20S subunit beta 4)

Set: Licensing factor removal from origins
